Organism: Xenopus laevis
Source: Alliance of Genome Resources disease annotations
Evidence codes: IEA electronic annotation

Associated genes (1):
- lipa.L (lipase A, lysosomal acid, cholesterol esterase L homeolog): implicated via orthology, IEA based on LIPA (Hsa)

Disease: Wolman disease
A lysosomal acid lipase deficiency characterized by infantile onset of rapidly progressive accumulation of cholesteryl esters and triglycerides throughout the body, resulting in hepatosplenomegaly, severe malnutrition, jaundice, vomiting, diarrhea, steatorrhea. Death usually occurs within the first year of life.
Identifier: DOID:14497
Synonyms: acid cholesteryl ester hydrolase deficiency, Wolman type; acid esterase deficiency; acid lipase deficiency; acute infantile lysosomal acid lipase deficiency; complete cholesterol ester hydrolase deficiency; complete lysosomal acid lipase deficiency
Parent terms: is a lysosomal acid lipase deficiency; is a Infant, Newborn, Diseases
